abnormality of lymphocytes
Homo sapiens, Harmonizome dataset HPO Gene-Disease Associations

An abnormality of lymphocytes. (Human Phenotype Ontology, HP_0004332)

Link: http://compbio.charite.de/hpoweb/showterm?id=HP:0004332
Set type: phenotype
Association: gene-phenotype associations by mapping disease genes to disease phenotypes
Measurement: association by data aggregation

Genes (145):
ACP5, ADA, ADA2, AGA, AICDA, AK2, ATM, B2M, BLM, BLNK, BTK, CARD11, CASP10, CASP8, CAVIN1, CCBE1, CD19, CD247, CD27, CD3D, CD3E, CD40, CD40LG, CD79A, CD79B,
CD81, CD8A, CDSN, CFTR, CHD7, CIITA, CLN3, CNBP, COG6, COL1A1, CORO1A, CR2, CXCR4, DCLRE1C, DCTN4, DNMT3B, DOCK8, ELANE, EPG5, ERCC2, ERCC3, ERMAP, FAS, FASLG, FAT4,
FUCA1, G6PC3, GATA2, GBA1, GFI1, GLB1, GTF2H5, ICOS, IFIH1, IGHM, IGHV4-34, IGLL1, IKBKB, IKBKG, IL21, IL2RA, IL2RG, IL7R, ITK, JAK3, KLHDC8B, KRT1, KRT9, LAMTOR2, LIG4,
LIPA, LMNB2, LRBA, LRRC8A, MAGT1, MAN2B1, MOGS, MS4A1, MVK, MYD88, NBN, NEU1, NFKB2, NHEJ1, PGM3, PIK3CD, PIK3R1, PLCG2, PMM2, PNP, PRKCD, PSG1, PSMB8, PSTPIP1, PTPRC,
RAB27A, RAG1, RAG2, RBM8A, RFX5, RFXANK, RFXAP, RMRP, RNF168, SCARB2, SEMA3E, SETX, SFTPA2, SH2D1A, SLC17A5, SLC39A4, SLC46A1, SMARCAL1, SP110, SPINK5, STAT3, STING1, STK4, STX1A, STXBP2,
TBX1, TCF3, TCN2, TERC, TGFB1, TNFRSF11A, TNFRSF13B, TNFRSF13C, TNFSF12, TYK2, UMPS, UNC119, UNC13D, UNG, VPS45, WAS, WIPF1, XIAP, ZAP70, ZBTB24
